Gene list: muscle cell fate commitment
Species: Homo sapiens
Database: Harmonizome dataset GO Biological Process Annotations 2023
Description: The process in which the cellular identity of muscle cells is acquired and determined. (Gene Ontology, GO_0042693)
Link: http://amigo.geneontology.org/amigo/term/GO_0042693
Set type: biological process
Association: gene-biological process associations from curated gene annotations
Measurement: association by literature curation

Genes (10):
MYF6 TBX1 MYF5 MYL2 TBX2 MYOG ACVR1 MEF2C MYOD1 WT1
